# WiNTRLINC1

Organism: Homo sapiens
Source: LncTarD

Positively regulated targets (2):
- ASCL2 (achaete-scute family bHLH transcription factor 2): Colon cancer, WNT signaling pathway(+);cell viability(+); PMID 31549316
- MYC (MYC proto-oncogene, bHLH transcription factor): Colon cancer, WNT signaling pathway(+);cell viability(+); PMID 31549316

Negatively regulated targets (1):
- PTP4A3 (protein tyrosine phosphatase 4A3): Colon cancer, WNT signaling pathway(+);cell viability(+); PMID 31549316
